microRNA set: norepinephrine transport (GO:0015874)
Species: Homo sapiens
Database: miEAA, GO Annotations indirect mature

microRNAs (73):
hsa-miR-124-3p, hsa-miR-1272, hsa-miR-1273h-5p, hsa-miR-130b-5p, hsa-miR-1321, hsa-miR-1322, hsa-miR-137-3p, hsa-miR-147a, hsa-miR-148b-3p, hsa-miR-149-3p, hsa-miR-1827, hsa-miR-23a-5p, hsa-miR-23b-5p, hsa-miR-24-3p, hsa-miR-30b-3p, hsa-miR-30c-1-3p, hsa-miR-30c-2-3p, hsa-miR-3122, hsa-miR-335-5p, hsa-miR-3689a-3p, hsa-miR-3689b-3p, hsa-miR-3689c, hsa-miR-383-3p, hsa-miR-3913-5p, hsa-miR-3929,
hsa-miR-3940-5p, hsa-miR-3941, hsa-miR-4275, hsa-miR-4291, hsa-miR-4330, hsa-miR-4445-3p, hsa-miR-4478, hsa-miR-4494, hsa-miR-4507, hsa-miR-450a-1-3p, hsa-miR-452-3p, hsa-miR-4639-3p, hsa-miR-4649-3p, hsa-miR-466, hsa-miR-4672, hsa-miR-4687-5p, hsa-miR-4722-5p, hsa-miR-4728-5p, hsa-miR-4739, hsa-miR-4753-3p, hsa-miR-4756-5p, hsa-miR-4768-3p, hsa-miR-491-5p, hsa-miR-499b-5p, hsa-miR-515-5p,
hsa-miR-519d-5p, hsa-miR-519e-5p, hsa-miR-545-3p, hsa-miR-548al, hsa-miR-5695, hsa-miR-6513-5p, hsa-miR-665, hsa-miR-6768-5p, hsa-miR-6779-5p, hsa-miR-6780a-5p, hsa-miR-6785-5p, hsa-miR-6788-5p, hsa-miR-6799-5p, hsa-miR-6808-5p, hsa-miR-6839-3p, hsa-miR-6856-3p, hsa-miR-6883-5p, hsa-miR-6893-5p, hsa-miR-7106-5p, hsa-miR-7160-5p, hsa-miR-887-5p, hsa-miR-9-5p, hsa-miR-940
